# ripoptosome assembly involved in necroptotic process

Organism: Sus scrofa
Source: Gene Ontology annotations
Aspect: biological process
Evidence codes: IEA electronic annotation

The aggregation, arrangement and bonding together of ripoptosome components leading to a necroptotic process.

Genes annotated directly (2):
- RIPK3 (receptor interacting serine/threonine kinase 3): involved in, IEA
- RIPK1 (receptor interacting serine/threonine kinase 1): involved in, IEA

Identifier: GO:1901026
Parent terms: is a ripoptosome assembly; part of necroptotic process
